DGIdb Drug Targets 2026
Organism: Homo sapiens
Source: Harmonizome
Sets of proteins targeted by drugs by data aggregation

ARTICAINE / EPINEPHRINE: CYB5R3, G6PD
MEK1/2 INHIBITOR: MAP2K2, MAPK1, CYP3A4
NVP-DFF332: EPAS1
BETAZOLE: HRH2
  Pyrazole in which a hydrogen adjacent to one of the nitrogen atoms is substituted by a 2-aminoethyl group. It is a histamine H2-receptor agonist used clinically to test gastric secretory function. (Chemical Entities of Biological Interest Ontology, CHEBI_59170)
BPH-675: GGPS1
I-432: ST14, TMPRSS2
COMPOUND 30 [PMID: 17280833]: TNK2, LCK
CL-976: USP1, CYP3A4
AVI-4557: CYP3A4
ONO-2333MS: CRHR1
PALMITATE: FFAR1, ESR1
SARAFOTOXIN S6B: EDNRA
TIK-301: MTNR1A
BAFF: TNFRSF13B, TNFRSF13C, TNFRSF17
COMPOUND 13 [PMID: 19456099]: FDFT1
BIFEPRUNOX: HTR7, HTR1A, DRD2, DRD3, HTR2C, HTR2A
R1295: ITGB7, ITGA4, ITGB1
COMPOUND 1 [PMID: 16821802]: HMOX1
[3H]WAY100635: DRD4, HTR1A, CYP3A4
LEI-401: NAPEPLD
BUCLIZINE HYDROCHLORIDE: HRH1
[125I]ET-2 (HUMAN): EDNRA
HK2P01 DERIVATIVE KLK2 INHIBITOR: KLK2
BETAMETHASONE BENZOATE: NR3C1
EXENATIDE: SORCS1, KCNQ1, GLP1R
RUCAPARIB PHOSPHATE: PARP1
EUROPIUM-LABELLED RELAXIN: RXFP1
CLINDAMYCIN PHOSPHATE: MRPL36, RPSA
  An amino sugar phosphate that has formula C18H34ClN2O8PS. (Chemical Entities of Biological Interest Ontology, CHEBI_3746)
[3H]PAROXETINE: SLC6A4
KINETIN RIBOSIDE: PAX8, IDH1, TP53, NFE2L2
